Organism: Homo sapiens
Source: Enrichr library Rummagene signatures
Set type: gene sets mined from supplementary tables of open-access papers
Resource: https://rummagene.com/

Labelled up (16):
- AKR1B10 (aldo-keto reductase family 1 member B10)
- AKR1B15 (aldo-keto reductase family 1 member B15)
- AKR1C1 (aldo-keto reductase family 1 member C1)
- AKR1C2 (aldo-keto reductase family 1 member C2)
- AKR1C3 (aldo-keto reductase family 1 member C3)
- AKR1C4 (aldo-keto reductase family 1 member C4)
- AMBP (alpha-1-microglobulin/bikunin precursor)
- BPIFA2 (BPI fold containing family A member 2)
- CKMT1A (creatine kinase, mitochondrial 1A)
- CKMT1B (creatine kinase, mitochondrial 1B)
- CYP4F11 (cytochrome P450 family 4 subfamily F member 11)
- CYP4F12 (cytochrome P450 family 4 subfamily F member 12)
- CYP4F2 (cytochrome P450 family 4 subfamily F member 2)
- CYP4F3 (cytochrome P450 family 4 subfamily F member 3)
- DDC (dopa decarboxylase)
- HGD (homogentisate 1,2-dioxygenase)

Gene set: PMC7382940-peerj-08-9530-s001.xlsx-Sheet1-Immune-up
Study: PMC7382940
